Organism: Homo sapiens
Source: Enrichr library ENCODE Histone Modifications 2015
Set type: genes marked by a histone modification in a cell type, from ChIP-seq
Resource: http://genome.ucsc.edu/ENCODE/downloads.html

Genes (2000):
TACO1, SNX15, MED29, DCTN3, MORC2, HYPK, NDUFAF8, SPNS3, ADAM19, MAN1B1, ZNF554, EEFSEC, MIR15B, PEX19, METAP1D, GRK2, THOC3, MPV17L2, FANCB, ZNF837, TP53I13, TRMT44, C11orf24, PDCD2L, NOP9,
SNHG11, SLX1B-SULT1A4, ACBD4, FBXO45, ZNF799, NSUN5P1, ARHGAP18, ZNF568, NUDT8, ALKBH2, TECPR1, LOC391322, ST20, MIPEP, BSN-DT, PCID2, VPS33A, ATG4D, CSTF2, MIR4308, SMUG1, CYB561A3, NFIX, BORCS7, NIT2,
KHK, ABCA3, LOC284385, RRN3P1, WASF1, SEC61B, TMED1, PFN4, BST2, LRRCC1, SHPK, H2BC8, ADM, LCMT2, POLR3D, SNORD104, MYG1, ZKSCAN7, NOMO2, LIMK1, LOC100506844, SLC4A2, MAP4K2, ABHD15, DPP3,
ZNF623, PPDPF, ATP6AP1, ANAPC4, ZSCAN22, YIPF1, ABI3, C2orf42, GFUS, INO80E, MMAB, FAHD1, CSTB, LOC93622, GSK3A, DDX12P, PKN3, PRKCSH, RECQL4, MRPS21, MGC2752, FER, PSMD5, RPS23, MED18,
ZNF165, UQCRH, LOC100507589, ABHD14A, UBA7, CYB5R1, CHLSN, LOC400752, HELQ, LOC728613, PEX39, WDR3, RNF135, UTP6, SNORA44, VPS25, IGSF6, ARSA, TAF2, ALG1, GP6, SMCR8, ACP2, URGCP, ANKRD37,
RNPEP, PAAF1, PRTFDC1, METTL2B, MIF4GD, ZBTB11, NPHP3-AS1, VCF1, LOC100128252, NOP16, SLC39A13, HSPBAP1, HACL1, LOC100009676, MIR16-2, PRKRIP1, RAB29, FAS-AS1, PSMB3, WSB2, SGPL1, HARS2, GINS4, FZD1, IFRD1,
GEMIN6, MOGS, LOC219347, ZNF876P, FIBP, ZNF286B, CBX7, PMS2CL, LOC554206, CTNS, SMAGP, GALNS, LDAF1, MTFR1L, ZNF765, TMEM256, RMND5A, IMP4, LOC100130987, FBF1, ERMARD, DCXR, TERC, PKD1, MIR4658,
ULK3, IDNK, ZSCAN26, MYL6, ZNF600, XRCC3, CRYL1, LOC148189, ABCA17P, TSLIG3C, ZNF425, ZNF572, PMS2P5, VASP, DNAJC9, DMAC1, ST20-MTHFS, LARS2, ZKSCAN4, TAF12, MOSPD3, LOC646762, SNORD15B, ZNF485, TXLNB,
SLC35D4, GALT, SLC25A16, COQ8B, VIPAS39, TMEM8B, H2BC18, TEFM, UQCR10, CPOX, TYW1B, UXT, HS1BP3, HIGD2A, EPOP, NPHP3-ACAD11, ERN1, RETREG2, NCKAP1L, RAB5B, CIAPIN1, WWP2, DNAJC10, RUNX2, ATP8B3,
NDUFAF1, CHST7, GGT7, CEP78, DET1, LOC100130581, PWP1, HENMT1, IKBKG, VCF2, GYPE, LOC100134368, CCDC32, NGDN, NR1D1, NDUFA1, GPR161, PITHD1, HPDL, HDAC8, SUGT1P1, CNOT12, MCEE, C1orf53, TMEM107,
RPS6KC1, GLA, ZNF48, SDHAP1, KPTN, C19orf44, LOC100505666, ANKRD20A5P, ADAMTS13, TRIM23, SIN3B, NPL, ATRIP, DUS3L, CRTC1, NUP58, PXN, ATP5ME, ACACA, HMG20B, IMPA1, DHX58, TAGAP, TRAPPC2B, FTL,
RILPL1, GPATCH11, AMDHD1, SLC27A4, SFI1, CRELD1, MIR1539, COQ6, PABIR3, MPND, AJUBA, SNORD54, TRIM38, ZNF234, BIVM-ERCC5, GIN1, POLR1G, TMC8, OR10T2, MYO19, SPAG8, FAU, CCDC163, SLC35A1, TTC27,
RRN3, TIGD2, CFAP68, WDR41, MFSD2A, UBXN8, UBQLN4, MICALL1, MMACHC, ATXN7L3, LOC642236, PQBP1, ALG14, ATP2A1, MTRF1, IFT43, HCFC1R1, FBXL8, PSMG3, LRRC28, LOC729178, BTN3A2, RABEP2, MTIF2, ZNF45,
CHMP4A, MSTO2P, JOSD2, HHEX, USP5, B4GALT4, CSTPP1, FAM76B, ELAC1, ZDHHC18, IGLL1, TBC1D17, STX4, CLUHP3, IRF9, TMEM120B, ING2, LINC00526, BCKDHA, PILRB, NEURL2, STXBP4, PSMG3-AS1, METTL25, TCEAL9,
NTHL1, ZNF436, TMA7, SEMA6C, VPS39, LOC96610, FTH1, C6orf89, TEX19, IFT81, CHKB, C19orf73, MIR4651, GAPDH, LINC00921, C16orf54, AK8, RPS21, ZNF181, LOC728558, SET, HEMK2, HSPBP1, LIN37, DDX28,
SNORA13, SPG21, NMNAT1, ABCC8, BTN2A3P, FLJ30679, SIRT5, ACSF2, SNORA64, RBM23, ZNF440, DBF4B, MRPS11, LRRC37A3, PHB1, TAF13, SLC25A32, VRK2, COA5, SWI5, MRPL17, UFSP2, NQO2, H3C11, LOC375190,
SEPTIN1, TMEM205, SYNGR4, FAM89B, SPIN2B, INSR, HMGCL, TEP1, DUSP2, LRFN4, MRPL11, FAM161B, SNORA50C, ZMYND12, ORAI2, RBBP9, ZNF432, MBTPS2, ST20-AS1, ATP5IF1, RBM42, LINC01816, MRPL38, CCR7, KCTD18,
CTSA, PSMB10, BORCS8-MEF2B, MRNIP, KDELR1, PEX11B, LOC641298, BRCC3, ZNF689, RANGRF, CENPS-CORT, NAGA, AP5S1, BBS2, TBCB, BCL2L2-PABPN1, SPRYD3, LTA4H, SNUPN, MIR550A3, RHOT1, CCDC38, TIPE1, EIF2D, LOC100131067,
LAT, GIPC1, EIF4E2, TREML2, ZNF398, LOC148413, TOP3A, CROCC, GTPBP6, ATP5MC1, ABTB1, RNF215, MIR604, DYNC2I2, XRCC1, GATB, RABL2A, ACOT8, FXYD5, RFXANK, MYH7B, PLPP6, BTF3L4, ACER2, LZIC,
CRNDE, ANKDD1A, PPIL6, HROB, ATP5PD, RUSC1-AS1, USP18, CPVL, RASSF4, ABAT, MLYCD, TMEM219, SNX8, TRADD, MIR19A, TSKU, BOLA1, LOC100506668, PEA15, ZNF436-AS1, FCSK, RUSF1, DDX60L, KRTCAP2, RNF123,
SMIM29, DCAF12, PEX1, WDR18, TYRO3, NAPRT, ENPP4, ELK1, APEH, TMEM25, MPHOSPH10, VPS16, ZNF252P-AS1, ZNF620, CDC16, ERCC4, RRN3P3, TK1, WARS2, TPRG1L, RNASEL, DNAJC27-AS1, POR, LYRM2, ZNF468,
LOC728084, RAB30, DFFB, ITGA2, ARGFXP2, MVK, SIRT6, SMIM20, POLL, POLR3G, BANF1, ZDHHC12, SLC29A3, MAGI3, ALG5, CRIPT, STRA13, CHML, HAUS5, PROSER1, STAG3L2, ARHGAP42, IFT38, SNRNP25, SNORA6,
EPSTI1, FPGT, NECAB3, PMS2P1, XAB2, TRIP10, MUTYH, MIR320A, DLX1, IGFBP2, SLC25A42, CCDC28B, DUS1L, NAT14, ZNF585B, LOC642361, RPL31, EXOC7, H2BC9, TIMM23, PORCN, PYHIN1, CDK11A, EIF1AD, MVB12A,
MRGBP, COQ10A, ZNF823, MXD1, ZNF135, BABAM1, ANKRD36, RPRD1B, H2BC10, SLC66A1, COMMD1, SAMD1, LIPT1, LOC645513, NEK2, ZNF10, MECR, SNORD48, MACROD1, EMC6, FITM2, FLOT2, CIB1, GRWD1, ATXN7L1,
CCNQ, GHDC, MIR4646, SYF2, GUSBP1, GID4, ZNF846, ASB8, BPNT1, MIR3173, ELOVL1, C9orf40, BBS9, RNFT1, THOC6, GSTK1, RPL23AP64, IFT25, AMZ2P1, NKG7, AHSA1, EFHC1, PAK6, POLR2H, SBDS,
PITPNM1, RPL23AP53, KCTD17, FXN, SMC6, ZNF354A, LOC100506233, DNAJC24, BCDIN3D, TMEM147, CCDC97, DNTTIP1, ANKRD13B, MIR32, TWNK, ATP5F1D, LOC100505549, COPG2, LINC00471, TOMM40L, TRMT5, BTBD8, ABCA7, SNORA10, FAM161A,
SLC25A5, BLOC1S3, CCDC57, PRAG1, RABAC1, IFT27, LOC100287765, BEX4, TIMM17B, GPKOW, ZFAND4, FHIP2B, LOC100272228, SNORD50A, XKR5, MGAT4B, CDK10, DHX38, FBXO4, RNF166, TMSB10, PLEKHM1P1, MIR762, FECH, DPY19L2P3,
NME6, SNORD102, BORCS7-ASMT, ZNF829, PCGF1, ZNF589, BCORL1, ZNF517, LOC100128822, DNAJC18, GUSBP4, MKS1, LGMN, C1orf74, FAM32A, PAFAH1B3, RAMAC, TRAPPC2L, GTF3C6, TOP6BL, SLC67A1-AS, ATP23, CALCOCO1, POMZP3, SDHAP2,
GPAM, ZNF625, LOC439994, NQO1, SNHG8, IL27RA, EEF1AKMT1, HIC2, LHPP, ZFYVE26, FBXL6, IFT22, PAF1, SLC38A12, SFXN4, ZFP69B, PARP10, LOC100130872, DOCK9, GPN2, WASHC2A, H2BC17, JRKL, SPON2, DAPK3,
IRF7, EAF1, UQCRQ, WDR12, TAF9B, ODC1, ZFHX2, FBXL9P, SORT1, AGBL2, PCYOX1L, LOC100505681, RHOBTB3, AARS2, TOE1, THAP7-AS1, MRPS7, RRM2B, MVB12B, ADHFE1, LOC100128881, LOC100129716, AFMID, CAMKK2, INTS15,
TRMT10A, HACD1, SIRT2, CES3, DSTYK, MKNK2, CD1C, SCARNA2, RNF130, MC5R, NLRX1, ACOX1, NAA80, VPS35L, POLR2J3, H2AC8, PIGB, HERC2, USP28, FAM220A, UBL4A, ZFAND1, RPGR, ENOX2, OAZ3,
KCTD2, RPL36AL, PRPSAP2, DHX40, ACAA1, LINC00339, H1-10-AS1, WASHC2C, UBIAD1, ZNF761, GLMP, SCAPER, DDX5, GPR155, SELENOO, CHTF18, EIF3K, CCDC136, SLC38A7, ARL6, HAUS4, PRKAB1, FAM3A, LRRC41, KRI1,
DDA1, POLD4, HINT2, SLC25A35, FUZ, RNASET2, RETSAT, BRME1, C10orf95, SNX29, UBE2C, NIT1, BBS1, IFT88, POP4, PEX10, BAP1, EIF1B, AKAP7, NSUN5P2, LINC00324, NOC4L, ZNF419, RPS13, MEIG1,
DLAT, PAN2, IFITM2, MSTO1, LRFN3, AGER, OSTM1, NEURL4, COG1, SYCE2, CEP57, GALE, CHKB-CPT1B, TSGA10, SCRN2, LOC100506963, KIAA1586, SH2B1, EOLA1, MAPK7, ZNF274, PDXDC2P, LAX1, BCKDHB, UMODL1,
PDHB, LOC100240735, ZNF577, RBM48, SNORD72, ATRN, BCKDK, DDI2, WFDC3, FLYWCH2, IFT20, ZNF343, SWT1, NDUFA7, B9D2, GNPDA1, FDXR, DHPS, DDX60, ZNF544, UBLCP1, KDM8, ZBED5, ZC3H6, SEPTIN7P9,
ZSCAN31, ACP6, TNFAIP1, RRP7BP, DYNLT3, PUS7L, MBD1, EMD, ZNF584, ODAD4, PIGS, PPOX, PRORSD1P, TRIP4, PPM1M, VPS45, RPS6KA4, RBMS2, WDR13, OPA3, PNPO, BRMS1, MRPL52, ENDOG, CCDC159,
TFIP11, ZNF487, PEX12, MED11, PXMP4, C20orf96, TTC13, IRAK4, IFTAP, ZNF596, ZNF155, PHOSPHO2-KLHL23, ALAS1, C8orf33, MSRB1, ACY1, H2AC17, AKR1A1, LOC654342, GDPD1, HSD17B10, POM121C, GLP1R, PLIN3, DELE1,
RASAL3, TIGD7, FAM234A, TUBG2, ZNF660, ALG9, RWDD2B, APOBEC3D, ALAD, USP39, SNORD32A, ZNF77, NT5C3B, CFL1, SARS2, LOC100507173, ZNF287, CC2D1A, LRRC42, DNPH1, NUP188, SCAMP3, EDEM2, TYW1, ZNF284,
SLC52A2, ATP8B2, RPL23AP7, SNF8, UROD, COX15, SLC25A5-AS1, DYNLT2, GPHRB, LOC100506688, GAA, TSC2, HYAL3, MTOR, RMDN3, YRDC, LIMA1, SERPINB8, DPH2, CIZ1, HNRNPA2B1, DBI, MIEN1, SCPEP1, SLC68A1,
DPH6, SAYSD1, MIR877, NBR2, TXNL4B, ALDH5A1, ZNF442, MTCP1, CEP131, PPP2R2D, TTPAL, APBA3, ZNF606, CENPB, LOC100379224, CHAF1B, C16orf46, LRRIQ3, PCED1A, GDF11, CAND2, MIR3944, DPY19L3, DHRS4, TBX6,
ITGAL, LOC100132707, CLYBL, FUBP1, PBX4, ENTPD5, SNORA28, MRPL54, WASHC3, H2AC6, ERMP1, SNORD87, VEGFB, LETMD1, FOXB1, MRPS23, FAM86DP, C2orf76, ZNF2, BRD3OS, LINC00051, TCEAL1, DDX51, SPEF2, ACOX3,
LOC100616530, RUNDC1, MAP1LC3B2, SLC16A13, SLC1A5, MTFMT, ATG9A, TERT, GSS, CPNE3, ZNF358, GRN, ATG2B, MOAP1, CLK2, SPCS1, ACY3, ZNF286A, SLC16A5, TRMT2B, STX10, MTRNR2L2, WDR45, ZNF677, SPMIP4,
FAM151B, PHB2, CD320, ANXA4, CHTF8, AP3M2, GTF2H2C, APBB3, CDK11B, POLH, ZFP69, AAAS, LOC284023, LOC387723, MIB2, DNASE1L1, GDPGP1, CEP89, MIR4516, MRPS24, STARD10, PRDM8, ZNF594, POLR2J4, SNORD50B,
SAT1, ZNF497, MIR1307, RPL28, UNC119, ZNF70, TYK2, TUFM, PSTK, BIRC3, SLC38A9, MIR146B, COA3, PC, CCDC15, ZNG1B, RBM8A, TMEM138, STK16, LMLN, TMEM253, GCSH, PODNL1, PLCD3, LRRC14,
LOC100507501, AURKAIP1, RAC3, SNHG5, TWSG1, PPIEL, ZNF415, ANKRD34A, LOC595101, ZHX3, PIMREG, ASPHD2, SLC25A23, ALG10B, HAGH, MAST1, MIR3687, MTHFSD, COA4, FAM110A, LSP1, SDHAF1, MAD1L1, RNASE6, COG6,
CAMTA2, MCRS1, MIR4517, KIF1B, LOC100289341, ELMOD3, SH3BGR, DOLK, NKIRAS1, HTRA2, GNGT2, ZNF446, CDK5, SNORA26, FANCE, C18orf32, METTL6, LOC100130950, EXOG, GAS5, DYNLT2B, DTD2, IGHMBP2, ANKZF1, ASAP1-IT1,
SCARNA9L, H3C10, PKD2L2, COQ5, PARD6B, TAPBPL, TIMP1, SNORA17B, MSL3, RMDN1, MIR589, SLC38A6, FBXL20, BORCS8, DDIT4, CD2BP2, MIR92B, LOC100507466, WASHC2EP, ZNF684, LYPLA2, CLSTN3, PLK3, H1-5, ZNF778,
INTS12, RRP12, LOC100144603, CFAP410, WDR53, DNAJC16, LOC339290, BBOF1, DCAF13, MIR3188, MIR4690, XPO5, PET100, ZNF844, LINC01011, KCTD1, LOC100287042, SRM, FAM86HP, CBX3, LOC147804, PCBD2, SDHAF4, SWSAP1, SNORD82,
OSBPL7, LOC100128398, SETD1B, RSPH3, MIR663B, PACS1, ZFAT, HNRNPH2, MIR663A, NAGPA, ANKRD30BL, PPIE, DENND1C, CDC40, TUBA1B, FHIT, LOC729156, ACBD7, TCEAL8, POP7, ZNF585A, SMTN, ZNF836, SNX20, MIR19B1,
CEP104, ZDHHC21, ALKBH6, ZNF501, C8orf58, SPATA2L, HIRIP3, MRPL45P2, AOPEP, IFT46, DNAJC9-AS1, CYB5D1, GLIPR1L2, ACYP2, ZCCHC10, TUBE1, CEP162, THAP5, PTGR2, GLB1L, ZNF225, DRC9, SPACA9, WDR19, NEK4,
DRAXIN, MRPL9, RAB3D, BST1, CEP95, RIMKLA, LOC100859930, ZNF653, CHRNA5, TMEM208, BRCA1, UNC50, FDX2, LOC401074, CFAP57, EXOSC5, C12orf43, MAPK3, AGL, CCDC28A, CMC4, GPR65, ULK4, CHFR, ZNF573,
CPPED1, DPRXP4, EXOC1, FKBP11, ING4, MIR4655, SNORD139, KCNJ14, STAG3, TP53BP1, ZNF571, NPHP3, ZBTB2, SMYD4, CDC45, TCEAL4, RNASEH2A, TXNRD3, FAHD2A, NT5M, GIGYF1, TMEM72-AS1, SLC2A6, C11ORF48, GTF2E1,
HDHD3, IER2, CD300A, MCCC1, ANKRD20A11P, PSMB6, ZFP90, ITPKC, PPFIA3, FHL3, RBM43, MIR92A1, MIR20A, KIF3B, IRF3, CHPT1, AUP1, CZIB, RPS28, GIMAP8, FHOD1, CD7, DUS2, MINDY4, OTUD6B,
H2AC16, SBNO1, ATP13A2, ETFDH, TRIM22, OAS1, DTX3, ZNF75A, SCARB1, MRPL46, LOC282997, PDCD11, RNF103-CHMP3, TAX1BP3, SDHAP3, DDAH2, MAPDA, DNAJB9, UQCC3, LOC100505738, BCL2L12, FAM229B, NUDT18, LDAH, ENTPD3-AS1,
TTC16, STMN3, SLC12A6, OLMALINC, E2F5, MAGEE1, TTC8, MRPL21, ZNF213, EIF2AK4, DHODH, CCNL2, OTUB1, LOC100507066, SNORA69, H4C8, LOC654433, ALKBH3, ZNF747, WBP1, ALDOA, RNF214, POLR3GL, APOL1, DNAL4,
EFNA4, TTTY14, ZNF438, FBXW9, RFX5, SYAP1, COLGALT1, SNX10, TPRN, SNORA24, ZNF862, ISG20, ELL3, LIPA, TMEM256-PLSCR3, ZNRF2P2, LRRC23, C20orf144, VPS18, ZNF230, GOLGA2, ALCAM, UNC119B, NEIL2, ZNF774,
FAM185A, GABPA, NOP10, IFT52, RASSF7, LOC100506548, OSCP1, CYTH3, SLC35A4, EPHX4, TSLIG3A, NUMBL, SMG8, SERTAD3, TICAM1, TRAPPC13, DMAP1, SCP2, GDAP2, AKR7A2, GFER, ZNF625-ZNF20, ATP5F1E, CUEDC2, FAM86C2P,
PHYH, TAFAZZIN, NIPSNAP1, LOC253039, MRPL43, ABRAXAS1, RPP25L, BEX3, CDHR2, FOXD2-AS1, ZNF18, CCL1, EIF3G, MRPS33, EMG1, RPS27L, CFAP36, SERF2, DCDC1, MIR3146, NFKBID, ANKRD36B, WDR24, ZSCAN20, STARD5,
FPGT-TNNI3K, NOSIP, ANGPTL7, C1RL, SNORD46, ATPAF2, SNORD101, RBM45, ATN1, EID3, ICAM3, ZNF524, DPH1, ACADS, ATP11C, PEBP1, PLIN2, CFAP418, ATP5PF, LINC00426, PRDM2, MIR1238, ARHGAP45, TMEM250, ZNF528,
SNORD35B, ING5, LOC401397, QPRT, AIG1, MRPL53, NDUFS8, DNAH3, TMEM67, SPICE1, SPAG7, ECHS1, NDUFS7, MKNK1, IFIH1, PRMT9, MAD2L2, LOC401431, PFKFB4, FPGS, MIR4707, ANKRD13A, PYROXD2, UBB, USP40,
FASTK, NNAT, TP53TG1, UTP4, HYI, KIF11, CACNB1, PGAP6, IQCC, LOC150197, VMA12, TPM2, GMIP, TFPI, DRAP1, PHLDA1, GAMT, KIF27, TAS2R19, ZNF628, HDAC6, PAXX, ZNF561, CLN3, ERCC6,
DUSP7, ETF1, TANGO6, ZNF665, TTLL1, CPNE7, PPP1R3E, TNFRSF10D, METTL2A, KBTBD6, LMAN2L, MIR18A, ACTG1, NAA38, SIDT2, GPC2, SFR1, C19orf25, LOC284801, RNF152, TRAPPC6A, CLPP, TRAPPC4, UEVLD, SNORA61,
WDR54, MED24, TMC6, PDLIM2, PIGM, SEC61A2, LOC220729, SNORD105, ZSWIM3, GTF2H2C_2, SSR4, COQ3, SLX1A, FRA10AC1, MIGA2, FBXO10, SLC39A11, RPA1, LOC440288, UBE2D4, ZNF547, SLC39A14, FLJ33065, WDR90, THAP7,
MIF, SLC25A20, PTTG1, ZNF333, HUS1, RPL15, MBLAC2, CCNYL1, C12orf57, MRPL45, ZNF268, NARF, GMPPA, QSOX1, PNKD, PGGHG, PHF7, PRXL2A, UQCRC2, NUBPL, SYNGR1, ERGIC3, ISG15, PEMT, NOL6,
ZNF302, CTNNBIP1, CLTCL1, RING1, TNFRSF12A, KAT2A, CENATAC, MRPL49, CCDC82, SELENOW, FOXO4, SLX1A-SULT1A3, RGS9, RABGGTA, ING3, MNS1, LOC100133091, BPHL, TMEM161A, CTU2, ABHD14A-ACY1, CAMSAP2, RAET1K, AMZ2, ZBED2,
CFAP61, RCC1L, DNASE2, EMBP1, AKT1S1, PIF1, CCDC51, RPUSD1, FDXACB1, MPZL3, DNAL1, CARF, ALDH16A1, ZNF569, NBEAL1, ZNF443, DRC4, MLLT10P1, ZMAT5, TRIM9, MROCKI, RPLP2, PCOTH, SNORD57, POLR2I,
C11orf65, ATF7IP2, RPS25, SLC35G6, TESK2, PHOSPHO2, APOBEC3C, ZBTB37, CYTOR, NFKBIB, LZTR1, COX5B, ATP1A1-AS1, ABCF2, PPM1F, RPS11, TTC38, IDUA, SRGAP2B, CYFIP1, ZNF621, LOC340544, STXBP5, MTTP, SNORA27,
QTRT1, ERCC1, ZER1, GPHRA, ZNF222, MMRN1, PCDH9, POLR2G, LAMTOR4, MIR4657, LINC00685, TMEM9, ZDHHC4, LINC03040, TRMT1L, PIK3R2, MAN2A2, PLGRKT, KAT8, PPCS, ZNF235, SMIM26, ARV1, CDK5R1, GDAP1,
TADA2A, MAP7D1, DNAJC27, ZNF583, PDE6D, ZFYVE21, LOC100130890, LOC642846, NHLRC3, TMEM106A, PHF1, LOC285074, KMT2D, SNORD42B, TMEM141, TTI1, ATG16L2, CYTH1, GCDH, LOC100288069, IFT56, ARL2BP, CROT, ALG2, TOMM7,
LOC729506, PLK2, CYB5A, RPP40, GPX4, HARS1, BLTP1, PSMB8, AP1G2, LOC646851, WHAMMP3, TNRC18, C2CD4B, CNTD1, ZSCAN29, LAGE3, POLRMT, HEATR5B, LOC441242, IPO13, COMMD2, TARS2, PPP1R13L, MORF4L2, SBK1,
IFT70B, GDPD5, HEATR6, PMM1, MPI, PEPD, USB1, GOLGA1, SNORD74, BMS1, RMND5B, DNAJC15, TMEM62, AMACR, RPL10, USE1, ZNF593, ARAF, SCARNA11, CENPI, MIR1184-1, SMIM8, MIR1184-2, ZNF219, SLC26A6,
H1-10, PARP6, XKR8, NUDT13, SNORA48, FRRS1, MOSPD2, PIGF, TIGD1, FGGY, ABHD14B, LGALS8-AS1, GPR137, LYSET, KLHL27, HECTD3, TMEM14A, SNORA7B, ZCCHC9, ZSWIM4, CD70, TEPSIN, TCTN1, MIR330, KAT14,
IFI35, STRADA, NHEJ1, ASPSCR1, ERMAP, MRPS18C, CHST14, PHPT1, DGKQ, ZNF563, SQSTM1, MIR210HG, ZNF579, DISC1, MRFAP1, SVBP, RAB3A, MRPL28, SAMD13, NEU1, CCDC22, SLC9B1, ZSCAN23, MAGEH1, PRXL2B,
SUMF1, UBL7, PIGZ, DPCD, WDFY1, MRPS12, SNORD45B, DHRS12, SNORA17A, HERC5, C11orf68, FAM156A, ZXDA, CREG1, AAMP, PFDN2, ZNF486, ECH1, KRT10-AS1, EOLA2, AACS, RPS6KA1, PEX7, PDCD4, MAN2B2,
EDF1, MIR1184-3, LOC100131733, KDM1B, TEDC2, STAT2, GLT8D1, NR1H3, SLC25A14, TMEM143, UBC, HOMEZ, DOLPP1, LOC100131347, MOSPD1, ARMCX3, COQ9, SLC16A6, ARMCX6, MIR3656, RHEBL1, TRNAU1AP, ST6GALNAC6, H4C13, PPIB,
ERG28, STK11IP, SLFN5, DUSP5, VMAC, SNORA16A, CIAO3, TRIM21, H1-3, ANKRD36BP1, MELTF, NAT9, SNHG32, ACAP1, CALR3, MT2A, MON1B, WDR70, SNORD38A, BBS4, BSN, PDCL3, HMGN2, PRR19, DHRS7B,
POLR3K, HELZ2, C1orf122, FRMD8, LOC100506469, GEN1, MIR210, ADCK1, COMMD4, RNF113A, ATP5MK, GNRHR2, POLDIP2, DNM1P46, SLC35B1, SCARNA6, AARSD1, LOC100507462, MRI1, MEAK7, DXO, ZFP28, D2HGDH, PTRH1, CFAP210,
ACTA2, CENPS, TEN1-CDK3, FAM193A, AGAP3, ZSCAN21, GNG10, GCAT, TEN1, PCSK7, PPP6R2, TMEM91, LOC100506190, TTLL5, ZNF781, PITRM1, ZNF16, SYNGR2, MT1X, MPV17, CTTN, ZNF500, ZNF23, RINT1, MIR644A,
LOC728190, SNX32, SAXO6, MIR3177, NIF3L1, RIC8A, YIF1B, CFAP251, TMEM101, GTF2H3, HIGD2B, SCAND2P, CARMIL3, SNORD116-4, ZDHHC24, USP51, PIGW, LSM10, MGAT2, SLC25A39, TMEM102, POLN, BCL2L2, RPUSD3, SNORA71E,
ZNF252P, P2RX4, MCM9, NLRP1, TCEANC, APH1B, CEP41, SHMT1, MIR1282, C1RL-AS1, ZNF43, UBL5, SLC17A5, CTC1, TBCC, LOC100652791, R3HDM4, ROCK1P1, PLOD1, TVP23B, BAD, DNMT3B, CBY1, LOC646471, SHKBP1

Gene set: H3K79me2 T-cell acute lymphoblastic leukemia hg19
